Organism: Homo sapiens
Source: Enrichr library HMDB Metabolites
Set type: enzymes and proteins linked to a metabolite
Resource: http://www.hmdb.ca/downloads

Genes (26):
ACP1, ACP3, ACP4, ACP5, ACP6, DHODH, DPYD, ENPP1, ENPP3, FLAD1, HAO1, HAO2, IYD, MTRR, NDUFV1, NOS1, NOS2, NOS3, NR1, PNPO, POR, PPCDC, RFK, SARDH, SC5D,
TYW1

Gene set: Flavin Mononucleotide (HMDB01520)
